# negative regulation of interleukin-1 beta production

Organism: Homo sapiens
Source: Harmonizome dataset GO Biological Process Annotations
Set type: biological process
Association: gene-biological process associations from curated gene annotations
Measurement: association by literature curation

Any process that stops, prevents, or reduces the frequency, rate, or extent of interleukin-1 beta production. (Gene Ontology, GO_0032691)

Genes (9):
GHSR, ARRB2, GHRL, APOA1, ACP5, GSTP1, NLRP3, TNFAIP3, MEFV

Link: http://amigo.geneontology.org/amigo/term/GO:0032691
